GOMF_HISTONE_H3K9ME2_METHYLTRANSFERASE_ACTIVITY
Mus musculus, MSigDB 2026.2.Mm, GO molecular function

histone H3K9me2 methyltransferase activity

Exact source: GO:0140947

Members (5):
- Setdb2 (SET domain, bifurcated 2)
- Suv39h2 (suppressor of variegation 3-9 2)
- Setdb1 (SET domain, bifurcated 1)
- Suv39h1 (suppressor of variegation 3-9 1)
- Ehmt1 (euchromatic histone methyltransferase 1)
